mir152
Homo sapiens, Harmonizome dataset GeneRIF Biological Term Annotations

Set type: biological term
Association: gene-biological term associations from literature-supported statements describing functions of genes
Measurement: association by literature curation

Genes (16):
- ADAM17 (ADAM metallopeptidase domain 17)
- FGF2 (fibroblast growth factor 2)
- HLA-G (major histocompatibility complex, class I, G)
- IGF1R (insulin like growth factor 1 receptor)
- IRS1 (insulin receptor substrate 1)
- KLF4 (KLF transcription factor 4)
- MIR10A (microRNA 10a)
- MIR148A (microRNA 148a)
- MIR152 (microRNA 152)
- MIR185 (microRNA 185)
- MIR18B (microRNA 18b)
- MIR200B (microRNA 200b)
- MIR338 (microRNA 338)
- WNT1 (Wnt family member 1)
- XIST (X inactive specific transcript)
- YWHAB (tyrosine 3-monooxygenase/tryptophan 5-monooxygenase activation protein beta)
